Gene list: prostate disease
Species: Homo sapiens
Database: Harmonizome dataset DISEASES Text-mining Gene-Disease Association Evidence Scores
Set type: disease
Association: gene-disease associations from automated text-mining of biomedical literature
Measurement: association by text-mining

Genes (247):
KLK3, ACP3, AR, ADRA1A, ADRA1D, PDE5A, MSMB, ZNRF4, CD79A, KLK2, GNRH1, SHBG, DEFB134, SIRPA, OR3A2, OR10J5, CXCL8, PSAT1, AMACR, SP9, OBI1, TUBD1, MAP9, FOLH1, SRD5A2,
FOSL2, EPN3, GIMAP6, ESR1, HSD17B7, CASK, IL1B, CDH10, XPNPEP3, FAM111A, VDR, GDF15, CD4, DHRS9, RHOC, SP6, OR51E2, CDT1, NGF, TNF, GSTP1, CXCL5, ABCA5, LRP4, RPSA,
EFL1, HTRA2, OR5K2, CRP, SMTN, CORIN, SLC50A1, XPNPEP2, RNASEL, PEBP1, EHF, ELANE, REXO2, AZGP1, ACTA2, PEG10, MSR1, RNF112, SEMG1, FGF2, ACP4, IL10, SLC30A4, DHX15, CCL2,
SLC47A1, CPA3, CAVIN2, ESR2, LTF, ALKBH3, SMAD9, C12orf57, KRT18, OR5K1, LYZ, ALPG, ALPP, ALPL, CPA4, MFAP2, BET1, PGR, PRDX6, MYLIP, IFI44L, PTGS2, DLX1, IRS4, SPATA21,
SCGB1A1, ALOX5, TERF1, TXNL4B, MVD, CCL3, FGF10, CSNK2B, CNBP, NR1H2, PTEN, EEF1A1, DBT, ANO7L1, GREB1, HSD17B6, INHA, XCL1, LDHA, SERPINA5, DHRS2, SLC35B2, ACE, GAN, CYTL1,
IL6, BRS3, CFAP410, CLDN8, HBEGF, RREB1, BIN3, GAS6, XAGE1B, CP, CDH6, TGFB1, DCAF6, HPR, CHGA, SOD2, CDH13, BID, PRL, DCSTAMP, CARD17P, TLR4, ADRA1B, ZFX, MGAM,
MMP26, CLDN4, CENPV, LAP3, WNT3, MAPK7, VAV3, C3, SMC1A, CXCL1, GSTA3, HSD17B1P1, GSTA2, RASSF1, GSTA4, LGALS8, SHF, ZFY, PTPRC, GSTA1, CAT, IL1A, CXCL2, GPX1, IL18R1,
TAC1, MIR25, NMB, SMOX, HGD, HPD, SLC2A2, DAPK1, CLCN6, WNT11, HGF, FDX1, GRP, RSPO1, XPNPEP1, CXCL6, MTSS1, ENO2, TAF8, TSG101, PRDM2, PATE1, PRDM16, IGFBP2, SLK,
PAOX, CXCR6, NKX6-2, CIP2A, CD3E, ZNF77, SCG2, TGFA, FKBP5, ACR, NIPBL, FOXP3, HM13, F3, CD68, FHIT, OR6B2, GPX5, ACRV1, GPX4, FPR1, S100A2, CACNA1B, SRPX2, BMP2,
CCL1, PDPN, CXCL12, SLC22A1, CD8A, EGR2, PCSK7, PSIP1, MPIG6B, SERPINA2, PYCR1, IGFBP3, TAS1R3, ARHGEF16, NAT1, CRABP2, PI3, CKB, LGALS3BP, CYP2C8, COL1A2, IL2
